Organism: Drosophila melanogaster
Source: Alliance of Genome Resources curated wild-type expression

Genes expressed here (1):
- hth (homothorax): (third instar larval stage, immunohistochemistry) PMID:9450936; (third instar larval stage, RNA in situ) PMID:9450936; 1 more

Structure: ptilinum
Membranous sac that is part of the front of the head capsule. It is everted at eclosion and serves to break open the operculum at the end of the puparium. Following eclosion, it is withdrawn into the head where it collapses and becomes sclerotized, externally leaving the ptilinal suture.
Identifier: FBbt:00004483
Parent terms: is a region of integument; part of adult head capsule
